Organism: Homo sapiens
Source: miEAA, GO Annotations indirect mature

microRNAs (260):
hsa-miR-143-5p, hsa-miR-211-5p, hsa-miR-6722-3p, hsa-miR-4638-5p, hsa-miR-182-5p, hsa-miR-4781-5p, hsa-miR-302f, hsa-miR-548aq-3p, hsa-miR-4474-3p, hsa-miR-6761-3p, hsa-miR-1307-3p, hsa-miR-153-3p, hsa-miR-8061, hsa-miR-4469, hsa-miR-8056, hsa-miR-1-3p, hsa-miR-9-3p, hsa-miR-5088-3p, hsa-miR-548j-3p, hsa-miR-4763-3p, hsa-miR-4695-3p, hsa-miR-363-3p, hsa-miR-4284, hsa-miR-6811-5p, hsa-miR-892a,
hsa-miR-6808-5p, hsa-miR-4708-3p, hsa-miR-200c-3p, hsa-miR-761, hsa-let-7b-5p, hsa-miR-3923, hsa-miR-5196-3p, hsa-miR-449a, hsa-miR-3133, hsa-miR-4726-3p, hsa-miR-6511b-5p, hsa-miR-2276-3p, hsa-miR-320a-3p, hsa-miR-6787-3p, hsa-miR-1228-5p, hsa-miR-6716-5p, hsa-miR-6832-3p, hsa-miR-133a-3p, hsa-miR-2467-3p, hsa-miR-935, hsa-miR-6884-5p, hsa-miR-1909-3p, hsa-miR-6840-3p, hsa-miR-4685-3p, hsa-miR-3929,
hsa-miR-6792-3p, hsa-miR-93-3p, hsa-miR-670-3p, hsa-miR-153-5p, hsa-miR-489-3p, hsa-miR-183-5p, hsa-miR-515-5p, hsa-miR-124-3p, hsa-miR-6765-3p, hsa-miR-4772-3p, hsa-miR-15b-5p, hsa-miR-30b-5p, hsa-miR-497-3p, hsa-miR-410-3p, hsa-miR-892c-3p, hsa-miR-486-5p, hsa-miR-1277-3p, hsa-miR-367-3p, hsa-miR-5092, hsa-miR-3064-3p, hsa-miR-548am-3p, hsa-miR-4452, hsa-miR-204-5p, hsa-miR-139-5p, hsa-miR-548aj-3p,
hsa-miR-548ah-5p, hsa-miR-6749-3p, hsa-miR-335-3p, hsa-miR-658, hsa-miR-548d-3p, hsa-miR-34a-5p, hsa-miR-34c-5p, hsa-miR-342-5p, hsa-miR-548ae-3p, hsa-miR-3652, hsa-miR-4436b-5p, hsa-miR-1238-3p, hsa-miR-1915-3p, hsa-miR-296-5p, hsa-miR-4649-3p, hsa-miR-129-5p, hsa-miR-4768-3p, hsa-miR-4429, hsa-miR-6079, hsa-miR-6511a-5p, hsa-miR-1304-3p, hsa-miR-6783-5p, hsa-miR-128-1-5p, hsa-miR-4446-5p, hsa-miR-642a-5p,
hsa-miR-22-3p, hsa-miR-619-3p, hsa-miR-7-5p, hsa-miR-6512-5p, hsa-miR-193b-5p, hsa-miR-497-5p, hsa-miR-424-5p, hsa-miR-507, hsa-miR-548x-3p, hsa-miR-668-5p, hsa-miR-506-3p, hsa-miR-4318, hsa-miR-6809-5p, hsa-miR-6764-5p, hsa-miR-940, hsa-miR-6077, hsa-miR-148b-3p, hsa-miR-16-5p, hsa-miR-214-3p, hsa-miR-548ah-3p, hsa-miR-548bb-3p, hsa-miR-4715-3p, hsa-miR-199a-5p, hsa-miR-5695, hsa-miR-4691-5p,
hsa-miR-186-5p, hsa-miR-375-3p, hsa-miR-4635, hsa-miR-6818-3p, hsa-miR-4699-3p, hsa-miR-6833-5p, hsa-miR-6838-5p, hsa-miR-30d-5p, hsa-miR-548h-3p, hsa-miR-5006-3p, hsa-miR-3140-3p, hsa-miR-6721-5p, hsa-miR-557, hsa-miR-218-5p, hsa-miR-6880-3p, hsa-miR-5698, hsa-miR-6741-3p, hsa-miR-3135b, hsa-miR-1827, hsa-miR-6823-5p, hsa-miR-4755-5p, hsa-miR-2681-5p, hsa-miR-4326, hsa-miR-203a-3p, hsa-miR-4279,
hsa-miR-3691-5p, hsa-miR-519e-5p, hsa-miR-18a-5p, hsa-miR-25-5p, hsa-miR-5685, hsa-miR-3609, hsa-miR-326, hsa-miR-24-3p, hsa-miR-4485-5p, hsa-miR-452-5p, hsa-miR-503-5p, hsa-miR-6499-3p, hsa-miR-548z, hsa-miR-3622a-3p, hsa-miR-6893-5p, hsa-miR-545-3p, hsa-miR-4430, hsa-miR-2276-5p, hsa-miR-34b-3p, hsa-miR-96-5p, hsa-miR-6165, hsa-let-7i-5p, hsa-miR-561-3p, hsa-miR-4676-3p, hsa-miR-155-5p,
hsa-miR-32-5p, hsa-miR-146a-5p, hsa-miR-9-5p, hsa-miR-4722-5p, hsa-miR-490-3p, hsa-miR-4752, hsa-miR-6081, hsa-miR-4287, hsa-miR-26b-5p, hsa-miR-4690-3p, hsa-miR-4478, hsa-miR-339-3p, hsa-miR-3655, hsa-miR-25-3p, hsa-miR-181a-5p, hsa-miR-320c, hsa-miR-623, hsa-miR-3180-3p, hsa-miR-335-5p, hsa-miR-30c-2-3p, hsa-miR-208a-5p, hsa-miR-32-3p, hsa-miR-320b, hsa-miR-4742-5p, hsa-miR-30c-5p,
hsa-miR-320d, hsa-miR-922, hsa-miR-30a-3p, hsa-miR-4291, hsa-miR-208b-5p, hsa-miR-3714, hsa-miR-3680-3p, hsa-miR-3180, hsa-miR-23b-3p, hsa-miR-627-3p, hsa-miR-135b-5p, hsa-miR-548c-3p, hsa-miR-665, hsa-miR-101-3p, hsa-miR-3619-5p, hsa-miR-4693-5p, hsa-miR-765, hsa-miR-450b-5p, hsa-miR-128-3p, hsa-miR-485-5p, hsa-miR-5701, hsa-miR-30a-5p, hsa-miR-376b-5p, hsa-miR-548ac, hsa-miR-4793-5p,
hsa-miR-183-3p, hsa-miR-138-5p, hsa-miR-5585-3p, hsa-miR-4733-5p, hsa-miR-630, hsa-miR-6816-5p, hsa-miR-135a-5p, hsa-miR-7160-5p, hsa-miR-4760-5p, hsa-miR-4468, hsa-miR-6814-5p, hsa-miR-144-3p, hsa-miR-92b-3p, hsa-miR-504-3p, hsa-miR-200b-3p, hsa-miR-1910-3p, hsa-miR-27b-3p, hsa-miR-3121-5p, hsa-miR-5582-3p, hsa-miR-3622b-3p, hsa-miR-486-3p, hsa-miR-376c-5p, hsa-miR-3196, hsa-miR-1264, hsa-miR-195-5p,
hsa-miR-519d-5p, hsa-miR-10b-5p, hsa-miR-1207-5p, hsa-miR-4774-5p, hsa-miR-6815-3p, hsa-miR-532-5p, hsa-miR-15a-5p, hsa-miR-92a-3p, hsa-miR-30e-5p, hsa-miR-6892-3p

microRNA set: epithelial to mesenchymal transition involved in endocardial cushion formation (GO:0003198)
